Organism: Homo sapiens
Source: DGIdb

Targets (5):
- HTT (huntingtin): DTC
- NFE2L2 (NFE2 like bZIP transcription factor 2): DTC
- TOP1 (DNA topoisomerase I): DTC
- IDO1 (indoleamine 2,3-dioxygenase 1): inhibitor; GuideToPharmacology
- GMNN (geminin DNA replication inhibitor): DTC

Compound: TRYPTANTHRIN
